Organism: Mus musculus
Source: MSigDB 2026.2.Mm, Reactome pathways

Members (5):
- Pggt1b (protein geranylgeranyltransferase type I, beta subunit)
- Furin (furin, paired basic amino acid cleaving enzyme)
- Gbp2 (guanylate binding protein 2)
- Fnta (farnesyltransferase, CAAX box, alpha)
- Gbp5 (guanylate binding protein 5)

Gene set: REACTOME_GBP_MEDIATED_HOST_DEFENSE
GBP-mediated host defense
Exact source: R-MMU-9953170
